negative regulation of mesenchymal cell proliferation (GO:0072201)
Homo sapiens, miEAA, GO Annotations indirect mature

microRNAs (63):
hsa-let-7c-3p, hsa-miR-122-5p, hsa-miR-1277-5p, hsa-miR-128-3p, hsa-miR-145-5p, hsa-miR-154-3p, hsa-miR-154-5p, hsa-miR-155-5p, hsa-miR-16-5p, hsa-miR-183-3p, hsa-miR-183-5p, hsa-miR-186-5p, hsa-miR-190a-3p, hsa-miR-192-5p, hsa-miR-200b-3p, hsa-miR-200c-3p, hsa-miR-21-5p, hsa-miR-2115-5p, hsa-miR-215-5p, hsa-miR-218-5p, hsa-miR-26a-5p, hsa-miR-26b-5p, hsa-miR-29a-3p, hsa-miR-29b-3p, hsa-miR-29c-3p,
hsa-miR-30a-5p, hsa-miR-3180-5p, hsa-miR-335-5p, hsa-miR-33a-3p, hsa-miR-3613-3p, hsa-miR-374a-5p, hsa-miR-3924, hsa-miR-429, hsa-miR-4307, hsa-miR-4422, hsa-miR-4427, hsa-miR-4452, hsa-miR-4474-5p, hsa-miR-4635, hsa-miR-4680-3p, hsa-miR-4685-5p, hsa-miR-4762-3p, hsa-miR-4786-3p, hsa-miR-487b-3p, hsa-miR-488-5p, hsa-miR-501-5p, hsa-miR-5011-5p, hsa-miR-5091, hsa-miR-516a-3p, hsa-miR-5187-3p,
hsa-miR-5195-3p, hsa-miR-526b-5p, hsa-miR-5585-3p, hsa-miR-5739, hsa-miR-578, hsa-miR-6083, hsa-miR-624-3p, hsa-miR-671-5p, hsa-miR-6835-3p, hsa-miR-6837-5p, hsa-miR-7113-5p, hsa-miR-744-5p, hsa-miR-92a-3p
